Organism: Danio rerio
Source: Gene Ontology annotations
Aspect: cellular component
Evidence codes: IBA biological aspect of ancestor; IDA direct assay; IEA electronic annotation; ISS sequence or structural similarity

Genes annotated directly (3):
- ddx61 (DEAD (Asp-Glu-Ala-Asp) box helicase 61): located in, IDA PMID:27489304
- smn1 (survival of motor neuron 1, telomeric): located in, ISS
- ddx6 (DEAD-box helicase 6): located in, IDA PMID:27489304

Genes annotated directly: located in, IEA (6):
casc3 edc3 eif4enif1 fxr1 stau1 zar1

Genes annotated directly: is active in, IBA (5):
ago2 zc3h12aa ago3a zc3h12ab ago3b

Further genes annotated to more specific terms (79):
- dis3l2 (DIS3 like 3'-5' exoribonuclease 2)
- tdrd6a (tudor domain containing 6a)
- atxn2 (ataxin 2)
- larp4aa (La ribonucleoprotein 4Aa)
- rc3h2 (ring finger and CCCH-type domains 2)
- edc4 (enhancer of mRNA decapping 4)
- tnrc6c1 (trinucleotide repeat containing adaptor 6C1)
- g3bp1 (G3BP stress granule assembly factor 1)
- nanos3 (nanos homolog 3)
- snrpg (small nuclear ribonucleoprotein polypeptide G)
- wtip (WT1 interacting protein)
- henmt1 (HEN methyltransferase 1)
- igf2bp2b (insulin like growth factor 2 mRNA binding protein 2b)
- lsm14aa (LSM14A mRNA processing body assembly factor a)
- ddx3xb (DEAD-box helicase 3 X-linked b)
- patl2 (PAT1 homolog 2)
- lsm3 (LSM3 homolog, U6 small nuclear RNA and mRNA degradation associated)
- tdrd5 (tudor domain containing 5)
- igf2bp2a (insulin like growth factor 2 mRNA binding protein 2a)
- cnot7 (CCR4-NOT transcription complex, subunit 7)
- ythdf2 (YTH N6-methyladenosine RNA binding protein F2)
- tdrd15 (tudor domain containing 15)
- atxn2l (ataxin 2 like)
- shfl (shiftless antiviral inhibitor of ribosomal frameshifting)
- tial1 (TIA1 cytotoxic granule-associated RNA binding protein-like 1)
- lsm6 (LSM6 homolog, U6 small nuclear RNA and mRNA degradation associated)
- btbd2b (BTB domain containing 2b)
- lin28aa (lin-28 RNA binding posttranscriptional regulator Aa)
- cnot3a (CCR4-NOT transcription complex, subunit 3a)
- lsm14ab (LSM14A mRNA processing body assembly factor b)
- eif4e2 (eukaryotic translation initiation factor 4E family member 2)
- ybx1 (Y box binding protein 1)
- ddx4 (DEAD-box helicase 4)
- cnot9 (CCR4-NOT transcription complex subunit 9)
- eif3ba (eukaryotic translation initiation factor 3, subunit Ba)
- patl1 (PAT1 homolog 1, processing body mRNA decay factor)
- csde1 (cold shock domain containing E1, RNA-binding)
- trim71 (tripartite motif containing 71, E3 ubiquitin protein ligase)
- upf1 (UPF1 RNA helicase and ATPase)
- igf2bp3 (insulin like growth factor 2 mRNA binding protein 3)
- mcrip1 (MAPK regulated corepressor interacting protein 1)
- tdrd7a (tudor domain containing 7 a)
- pan3 (poly(A) specific ribonuclease subunit PAN3)
- pan2 (poly(A) specific ribonuclease subunit PAN2)
- piwil2 (piwi-like RNA-mediated gene silencing 2)
- larp4b (La ribonucleoprotein 4B)
- igf2bp1 (insulin like growth factor 2 mRNA binding protein 1)
- nufip2 (nuclear FMR1 interacting protein 2)
- tdrd9 (tudor domain containing 9)
- dcps (decapping enzyme, scavenger)
- pum1 (pumilio RNA-binding family member 1)
- helz (helicase with zinc finger)
- cnot1 (CCR4-NOT transcription complex, subunit 1)
- dhx36 (DEAH-box helicase 36)
- pnrc2 (proline-rich nuclear receptor coactivator 2)
- piwil1 (piwi-like RNA-mediated gene silencing 1)
- larp1 (La ribonucleoprotein 1, translational regulator)
- rbpms (RNA binding protein, mRNA processing factor)
- ddx3xa (DEAD-box helicase 3 X-linked a)
- tdrd1 (tudor domain containing 1)
- cnot2 (CCR4-NOT transcription complex, subunit 2)
- stau2 (staufen double-stranded RNA binding protein 2)
- rbpms2a (RNA binding protein, mRNA processing factor 2a)
- samd4a (sterile alpha motif domain containing 4A)
- mov10b.2 (Mov10 RNA helicase b, tandem duplicate 2)
- eif4e2rs1 (eukaryotic translation initiation factor 4E family member 2 related sequence 1)
- ago1 (argonaute RISC component 1)
- ajuba (ajuba LIM protein)
- tdrd7b (tudor domain containing 7 b)
- g3bp2b (G3BP stress granule assembly factor 2b)
- mov10a (Mov10 RNA helicase a)
- rock1 (Rho-associated, coiled-coil containing protein kinase 1)
- zgc:103482 (zgc:103482)
- pabpc1a (poly(A) binding protein, cytoplasmic 1a)
- rc3h1b (ring finger and CCCH-type domains 1b)
- exd1 (exonuclease 3'-5' domain containing 1)
- dnd1 (DND microRNA-mediated repression inhibitor 1)
- mov10b.1 (Mov10 RNA helicase b, tandem duplicate 1)
- lin28ab (lin-28 RNA binding posttranscriptional regulator Ab)

GO term: cytoplasmic ribonucleoprotein granule
A ribonucleoprotein granule located in the cytoplasm.
Identifier: GO:0036464
Parent terms: is a ribonucleoprotein granule; part of cytoplasm
Child terms with annotated genes: P-body (47); cytoplasmic stress granule (31); chromatoid body (2); P granule (21)
